microRNA set: Txnrd1
Species: Mus musculus
Database: miEAA, NPInter mature

microRNAs (3):
mmu-miR-28a-3p, mmu-miR-378a-3p, mmu-miR-708-3p
